Set: vesicular
Species: Homo sapiens
Database: Harmonizome dataset GeneRIF Biological Term Annotations
Set type: biological term
Association: gene-biological term associations from literature-supported statements describing functions of genes
Measurement: association by literature curation

Genes (173):
ACP5, ADAR, APP, ARF1, ARFGEF1, ARFGEF2, ARL4C, ASIC1, ATG9A, ATP11B, ATP13A2, ATP7A, BAG1, BECN1, BIRC6, BST2, BUB1, BUB1B, C1GALT1, CADPS2, CALY, CCR5, CD209, CD46, CD55,
CDK5, CENPW, CERT1, CFTR, CHGA, CMYA5, COG1, COMMD1, CORO7, CST3, CTTN, CXADR, DAPK3, DCTN1, DPYSL2, DRD1, DRD2, DRD3, DYM, DYNC1H1, DYNLL1, DYSF, EDEM1, EGFL7, EGFR,
EHD1, EHD3, EIF4E, EIF4G1, EVI5, EXOC6B, FKBP2, GAL, GAPDH, GBF1, GCNT3, GOLGA3, GOLGA7, GPR107, HNRNPK, HRAS, HSP90B1, HTT, IFI35, IFITM3, IFNAR1, IFNG, IFNL3, IGFBP5, IKBKE,
IL32, IL4, INS, IRF7, ISG15, ITGAE, ITGAV, ITGB3, KCNE1, KCNK2, KCNQ1, KIF5A, LDLR, LGMN, LILRA2, LRPPRC, LRRK2, MAP4K2, MAPRE1, MAPRE3, MCOLN1, MSX1, NDRG1, NECTIN4, NF1,
NPC1, NPC2, NUP98, OCRL, OPTN, P2RY11, PAFAH1B1, PDZK1, PI4K2A, PI4KB, PIK3C2A, PIK3C3, PLD1, PLEKHM1, PPARG, PPIA, PRAF2, PRKD1, PRKD3, PSEN1, PTH1R, PTHLH, PTPRS, RAB11A, RAB11FIP2,
RAB27A, RAB39B, RAB4A, RAB8A, RAC1, RAE1, RIGI, RUSC1, S100A11, S1PR1, SCAMP3, SEC13, SEC24C, SEC31B, SETD7, SLC17A5, SLC17A6, SLC17A7, SLC17A8, SLC17A9, SLC18A1, SLC18A2, SLC18A3, SLC30A2, SLC32A1,
SLC39A13, SLC6A3, SNCA, SNX10, STARD3, STEAP3, STX6, SYT1, SYTL2, TBC1D16, TBC1D5, TBK1, TNFRSF1A, TPT1, USO1, VAMP2, VAMP4, VPS4A, WDFY2, WDR35, YBX1, ZFYVE27, ZFYVE9
